Phenotype: abnormal hindlimb stylopod morphology
Species: Mus musculus
Database: Mouse Genome Informatics, Mammalian Phenotype annotations of single-gene genotypes
Description: any structural anomaly of the proximal element of the hindlimb including the femur
Identifier: MP:0003856
Synonyms: abnormal hind limb stylopod morphology
Parent terms: is a abnormal hindlimb morphology
Child terms with annotated genes: abnormal femur morphology (219)

Genes whose perturbation gives this phenotype (4):
- Fstl1 (follistatin-like 1): Fstl1<tm1.2Mvdh>/Fstl1<tm1.2Mvdh> PMID:21826198
- gem225: gem225/gem225
- Ror2 (receptor tyrosine kinase-like orphan receptor 2): Ror2<tm1Gdy>/Ror2<tm1Gdy> PMID:18353862; Ror2<tm1Ymi>/Ror2<tm1Ymi> PMID:14745966
- Xylt1 (xylosyltransferase 1): Xylt1<npo>/Xylt1<npo> PMID:24161523

Further genes annotated to more specific terms (217):
Slc39a14, Mir140, Phex, Src, Tbx15, Runx3, F2r, Rgsc216, Nabp2, Chst11, stm, Psph, Sost, Pbxip1, Arsb, Clec11a, Ccn3, Pbx4, Bmp5, Col1a1, B3gat3, Rpl38, P3h1, Bbln, Twsg1,
Tent5a, Pthlh, Itln1, Lgals3, Duoxa2, Tshr, Sik3, Ift172, Notum, Irak3, Cilk1, Ank, Stim1, Cav1, Tmem263, Idua, Fam20b, Csf1, Vkorc1, Gli2, Pign, Slc13a1, Msx2, Pitx1, Spon1,
Acp5, Bgn, Col2a1, Pcsk5, Ocln, Col10a1, Pax8, Ctrc, Smpd3, Sfrp4, Klf10, Ibsp, Gsc, Egr2, Gnas, Mmp9, Bpnt2, Thbs3, Ggt1, Uxs1, Lrrk1, Phospho1, Prkd3, Hspg2, Tg,
Tgfb2, Fbn2, Drd2, Gpr87, Thra, Duox2, Il6st, hydro, Comp, P2rx7, Notch2, Chsy1, Clstn3, Stac3, Mstn, Acan, Aktip, Tgfbr3, Zmpste24, Npffr2, Rpl5, Wdr4, Ptpn2, Ezh2, Ghr,
tch, Csgalnact1, Cbs, M10.17.7Djba, srn, Slc24a3, Lrp4, Col9a1, Scube3, Thrb, Cpap, Col9a2, Mir188, Hells, Zfhx4, Lep, Tnfrsf11b, Timp1, Dh, Pappa2, Igfals, Hoxc10, Pcolce, Fshr, Postn,
Cemip, Arid4a, M14104Asr, Agpat2, Nlrp3, Npr2, Ppib, Cxxc5, Cant1, Fgfr3, Slc10a7, Gdf5, Mc3r, Cdk10, Acvr1, Pip4k2b, Irs1, Arhgap1, Prkg2, Rgn, Fgf9, Gli3, Snx10, Pls3, Ogfod1,
cby, Bmncr, Socs2, Tmem53, Rgsc5, Son, Ebf2, Scube2, Fam20c, Galnt3, Tnfsf11, Dmp1, Chpf, Evc, Cst5, Rab33b, Gy, Ptpn11, Traf6, Ghrhr, Tbx4, Lrp5, Nos3, Col12a1, Runx2,
Col1a2, Bnip2, Chsy3, Itga10, Fgf23, Cnn1, Galc, Kl, Esr1, Kpna6, Ostm1, Epyc, Gulo, Cyp27b1, Foxc1, Asap1, Frzb, Ifitm5, Clec2d, Ap4e1, Ager, Esr2, Lepr, Dym, Vdr,
Slc38a2, Rin3, Inpp5d, Evc2, Gper1, Inpp4b, Slc5a1, Jdp2, Wnt16, Il10, Tba, Nbr1, Mmp13, Tpo, Gpc6, Sp8, Sh3pxd2b
